Organism: Homo sapiens
Source: Human Phenotype Ontology gene annotations

Genes with this phenotype in their diseases (13):
- PDGFB (platelet derived growth factor subunit B): Meningioma (ORPHA:2495, occasional)
- TRAF7 (TNF receptor associated factor 7): Meningioma (ORPHA:2495, occasional)
- SMARCE1 (SWI/SNF related BAF chromatin remodeling complex subunit E1): Meningioma (ORPHA:2495, occasional)
- TERT (telomerase reverse transcriptase): Meningioma (ORPHA:2495, occasional)
- PIK3CA (phosphatidylinositol-4,5-bisphosphate 3-kinase catalytic subunit alpha): Meningioma (ORPHA:2495, occasional)
- SUFU (SUFU negative regulator of hedgehog signaling): Meningioma (ORPHA:2495, occasional)
- NF2 (NF2, moesin-ezrin-radixin like (MERLIN) tumor suppressor): Meningioma (ORPHA:2495, occasional)
- PRNP (prion protein (Kanno blood group)): Inherited Creutzfeldt-Jakob disease (ORPHA:282166, occasional)
- AKT1 (AKT serine/threonine kinase 1): Meningioma (ORPHA:2495, occasional)
- SMO (smoothened, frizzled class receptor): Meningioma (ORPHA:2495, occasional)
- BAP1 (BRCA1 associated deubiquitinase 1): Meningioma (ORPHA:2495, occasional)
- SMARCB1 (SWI/SNF related BAF chromatin remodeling complex subunit B1): Meningioma (ORPHA:2495, occasional)
- SH3TC2 (SH3 domain and tetratricopeptide repeats 2): Charcot-Marie-Tooth disease type 4C (ORPHA:99949, very rare)

Phenotype: Trigeminal neuralgia
A neuropathic disorder characterized by episodes of intense pain in the face, originating from the trigeminal nerve. One, two, or all three branches of the nerve may be affected.
Identifier: HP:0100661
Synonyms: Tic douloureux
Parent terms: is a Abnormal fifth cranial nerve physiology; is a Neuralgia
